# Myeloblastic Leukemia

Organism: Homo sapiens
Source: Harmonizome dataset DisGeNET Gene-Disease Associations
Set type: disease
Association: gene-disease associations curated from genetic association studies
Measurement: genetic association by data aggregation from genome-wide association and other genetic association studies

Genes (20):
NCF1, RUNX1T1, TNF, DHFR, CYBB, AHR, RUNX1, IGF1, MCL1, ADIPOQ, MYB, CEBPZ, CD38, MAPK1, CSF2, CCND3, CDC25A, IFNA14, KMT2A, NOTCH1

Link: https://www.disgenet.org/browser/0/1/0/C2242826
